# regulation of regulatory T cell differentiation

Organism: Homo sapiens
Source: Harmonizome dataset GO Biological Process Annotations 2023
Set type: biological process
Association: gene-biological process associations from curated gene annotations
Measurement: association by literature curation

Any process that modulates the frequency, rate or extent of differentiation of regulatory T cells. (Gene Ontology, GO_0045589)

Genes (23):
TNFSF4, LAG3, DUSP10, KAT5, VSIR, FANCA, IRF1, AMBRA1, MDK, LILRB4, BCL6, LILRB2, SOCS1, IL4I1, FOXP3, CTLA4, PSG4, KAT2A, CD46, FOXO3, CR1, SOX12, HLA-G

Link: http://amigo.geneontology.org/amigo/term/GO_0045589
